Organism: Rattus norvegicus
Source: Alliance of Genome Resources disease annotations
Evidence codes: IEA electronic annotation

Associated genes (1):
- Slc25a13 (solute carrier family 25 member 13): implicated via orthology, IEA based on SLC25A13 (Hsa)

Disease: adult-onset type II citrullinemia
A citrullinemia characterized by the sudden onset of various neuropsychologic symptoms such as disorientation, abnormal behavior, convulsions, and coma due to hyperammonemia that has material basis in homozygous or compound heterozygous mutation in the SLC25A13 gene on chromosome 7q21.
Identifier: DOID:0070342
Synonyms: AACD; Adult-Onset Citrullinemia Type 2; CDAA; citrin deficiency, adolescent- or adult-onset; CTLN2; Late-Onset Citrullinemia
Parent terms: is a Citrullinemia Type 2
